Organism: Homo sapiens
Source: Harmonizome dataset NURSA Protein Complexes
Set type: protein complex
Association: protein-protein complex associations by identification of protein in complex recovered using IP-MS
Measurement: protein complex by immuno-precipitation followed by mass spectrometry

Genes (39):
HCFC1, SMARCC2, RFC3, TMPO, FLNA, RFC1, RUVBL2, TUBB2A, DDX17, PHGDH, PCNA, NUMA1, HSPA9, RFC2, TUBB, TARDBP, BCAS2, QKI, HSPD1, LMNA, HSPA1B, RPLP2, PBRM1, RACGAP1, RPS3,
PRPH, RFC4, HSPA5, MVP, BAG2, HSPB1, TUBA1A, TOP2A, HNRNPM, HSPA8, TUBB4B, GIGYF2, TUBB3, DYNC1H1

Gene list: BL274 (RFC1)
